Set: VPS21
Organism: Saccharomyces cerevisiae
Source: YeastEnrichr library PPI Hubs BioGRID 2018
Set type: interaction partners of the named gene

Genes (60):
YPT10, VPS8, VPS30, YIP1, SEC24, GDI1, ULP1, HSP104, SEC13, GYP1, YPT6, VPS21, MUK1, ATG11, PUF3, RCK1, VPS15, ATG27, YPT7, VPS34, ATG9, TDA1, VPS3, SNN1, TPS1,
SSB2, VAM6, UGA2, VPS9, CMK1, ATG2, HSV2, YIF1, CNL1, YIP3, BLI1, ATG14, SSB1, STE11, MSB3, YPT53, GIS2, RHO2, MRS6, NAB2, SRO9, PEP7, IDP3, VAM7, CCR4,
VAB2, YPT52, SEC23, KXD1, PEP5, YCK1, SBP1, ATG8, DHH1, ATG23
